Organism: Homo sapiens
Source: Human Protein Atlas (part 5 of 8)

Genes, continued:
- TMEM115: (potential, p 1.97e-4)
- HTD2: (validated, p 3.46e-5)
- GOLM2: (validated, p 7.26e-9)
- ARHGAP10: (potential, p 6.42e-11)
- NR5A2 (nuclear receptor subfamily 5 group A member 2): (potential, p 3.32e-4)
- POGK (pogo transposable element derived with KRAB domain): (potential, p 1.15e-4)
- ZFAND1: (validated, p 4.23e-7)
- ZNF701: (validated, p 5.16e-4)
- TPPP: (potential, p 2.17e-5)
- CHPT1: (potential, p 3.28e-4)
- SUCLG2: (potential, p 1.22e-7)
- KCNF1: (potential, p 9.92e-4)
- SIAE: (potential, p 7.35e-9)
- NDUFA10: (potential, p 2.45e-8)
- AUTS2: (validated, p 9.09e-9)
- MIOS: (potential, p 3.65e-9)
- CD9: (validated, p 1.87e-6)
- ENSG00000259171: (validated, p 2.21e-8)
- SLC27A2: (validated, p 9.05e-12)
- HOOK1: (potential, p 5.60e-8)
- JAM2: (potential, p 3.68e-6)
- ARMH3: (potential, p 1.15e-5)
- LRRC8D: (potential, p 1.79e-5)
- SLC17A2: (validated, p 2.89e-6)
- SCO1: (potential, p 8.56e-6)
- MARCHF5: (potential, p 5.52e-5)
- SPARC: (potential, p 7.66e-6)
- ZNF14: (potential, p 1.91e-9)
- TGOLN2: (potential, p 5.46e-6)
- KREMEN1: (potential, p 2.63e-4)
- RAB3IP: (potential, p 1.43e-9)
- FOCAD: (potential, p 6.06e-5)
- MAD2L1BP: (potential, p 1.62e-7)
- GUCY1A2: (potential, p 6.74e-4)
- GNPNAT1: (potential, p 8.65e-5)
- PRKAA2: (potential, p 4.38e-10)
- RAB11FIP5: (potential, p 2.54e-8)
- PIEZO2: (potential, p 8.23e-6)
- KCNMA1 (potassium calcium-activated channel subfamily M alpha 1): (potential, p 7.57e-5)
- ERICH5: (validated, p 1.71e-10)
- OSBPL2: (potential, p 2.40e-7)
- TTC21B: (validated, p 5.35e-6)
- CAPN1: (potential, p 1.38e-8)
- CTNNBIP1: (potential, p 8.90e-8)
- ACOT2: (potential, p 4.10e-4)
- GLIS3 (GLIS family zinc finger 3): (potential, p 9.12e-5)
- MGAT5: (potential, p 3.95e-6)
- ARFIP2: (potential, p 5.63e-5)
- LAMTOR3: (potential, p 6.42e-6)
- SHTN1: (potential, p 4.07e-4)
- OSGEPL1: (potential, p 1.04e-5)
- TADA1: (potential, p 3.73e-6)
- KIAA2013: (potential, p 3.65e-5)
- YWHAQ: (potential, p 8.28e-6)
- ADAM9: (potential, p 3.96e-4)
- BANK1: (potential, p 1.27e-6)
- PSMD1: (potential, p 3.29e-5)
- HTT: (validated, p 1.88e-7)
- R3HDM2: (potential, p 8.37e-4)
- EXOSC9: (potential, p 5.49e-4)
- ARRB1: (potential, p 1.50e-7)
- GPR160: (potential, p 1.23e-8)
- RABGGTB (Rab geranylgeranyltransferase subunit beta): (potential, p 4.63e-7)
- PNMA1: (potential, p 3.04e-5)
- ZNF227: (potential, p 2.22e-4)
- EGFR: (potential, p 8.23e-5)
- ZNF718: (potential, p 1.29e-5)
- THRAP3: (potential, p 7.93e-5)
- PACRGL: (potential, p 8.86e-5)
- ST13 (ST13 Hsp70 interacting protein): (validated, p 1.14e-12)
- MTF1: (potential, p 2.64e-5)
- AZIN2: (potential, p 1.10e-8)
- RADX: (potential, p 1.49e-4)
- SNURF: (potential, p 2.17e-5)
- MCCC2: (potential, p 2.19e-7)
- PDE7B (phosphodiesterase 7B): (validated, p 7.76e-7)
- GOLGA1: (potential, p 5.02e-6)
- BOC (BOC cell adhesion associated, oncogene regulated): (potential, p 3.45e-6)
- CNOT2: (potential, p 9.68e-4)
- SCAPER: (validated, p 1.08e-9)
- CLN3 (CLN3 lysosomal/endosomal transmembrane protein, battenin): (potential, p 8.88e-8)
- SLC44A3: (potential, p 1.14e-5)
- PRKCI: (potential, p 3.65e-7)
- SLC35B1: (potential, p 3.05e-4)
- UEVLD: (potential, p 8.15e-5)
- DLL1: (validated, p 3.60e-7)
- IRF2BP1 (interferon regulatory factor 2 binding protein 1): (potential, p 9.82e-5)
- CADPS2: (potential, p 1.05e-6)
- SLC5A8: (validated, p 3.63e-8)
- GSTCD: (potential, p 6.29e-4)
- USP51: (potential, p 1.86e-8)
- PPHLN1: (potential, p 1.36e-4)
- ARMCX5: (potential, p 4.90e-6)
- FDPS: (potential, p 2.24e-6)
- RABEP1: (potential, p 7.98e-4)
- EXOC4 (exocyst complex component 4): (potential, p 4.67e-8)
- EIF3J: (potential, p 3.92e-5)
- ZNRF2: (potential, p 6.89e-8)
- ZNF57: (potential, p 1.05e-4)
- PARVA: (potential, p 1.14e-7)
- GAPT (GRB2 binding adaptor protein, transmembrane): (potential, p 3.38e-4)
- CEBPZ: (potential, p 1.61e-7)
- NKAPD1: (potential, p 5.30e-7)
- UFM1: (potential, p 1.55e-7)
- SH3BP5 (SH3 domain binding protein 5): (potential, p 4.40e-7)
- ZFAND5: (potential, p 8.85e-5)
- HSPA4L: (validated, p 1.32e-10)
- ZNF382: (potential, p 2.34e-4)
- BCL7B: (potential, p 1.02e-6)
- SNN (stannin): (potential, p 3.27e-7)
- LONP2: (potential, p 7.80e-5)
- LIPE: (validated, p 9.48e-5)
- RBMX (RNA binding motif protein X-linked): (validated, p 2.56e-9)
- ZNF540 (zinc finger protein 540): (validated, p 8.30e-8)
- PLCL1: (validated, p 1.54e-9)
- SLC10A6: (validated, p 5.11e-8)
- HAUS2: (potential, p 4.10e-5)
- PNMA6A: (potential, p 2.36e-8)
- TTC23: (potential, p 1.83e-4)
- PPIL4: (potential, p 3.41e-4)
- ZNF443: (potential, p 2.51e-5)
- HSD17B8: (potential, p 5.38e-7)
- DOK6 (docking protein 6): (validated, p 7.51e-5)
- PLEKHG3: (validated, p 2.22e-6)
- INTS5: (potential, p 7.11e-6)
- PALM2AKAP2: (validated, p 3.03e-5)
- ESYT1: (potential, p 9.54e-8)
- SMG8: (potential, p 1.07e-5)
- ANXA4: (potential, p 5.50e-6)
- ZNF879: (validated, p 1.40e-5)
- SDHA: (potential, p 5.99e-4)
- ZNF830: (potential, p 5.15e-6)
- NHERF4: (potential, p 1.61e-4)
- PAAF1: (potential, p 1.97e-6)
- NOAZFP (nucleolar atypical zinc finger): (validated, p 1.06e-6)
- MOAP1: (validated, p 1.66e-8)
- MEIS1: (validated, p 8.24e-4)
- RSPH3: (potential, p 3.26e-6)
- RAB33B: (potential, p 2.20e-6)
- NRG3: (potential, p 6.98e-5)
- LDHD: (potential, p 3.43e-9)
- ATP2B1: (potential, p 5.04e-4)
- TRIM5: (potential, p 1.42e-4)
- RAPGEF5: (validated, p 6.00e-10)
- HNRNPL: (potential, p 4.98e-6)
- MAN2A1: (potential, p 3.64e-7)
- GRIA3: (potential, p 2.32e-4)
- MB21D2: (potential, p 2.13e-7)
- IFNAR1: (potential, p 1.49e-5)
- PCID2: (potential, p 9.28e-4)
- SLC35A5: (potential, p 7.81e-9)
- NRG1: (potential, p 1.18e-4)
- PARP4: (potential, p 1.47e-7)
- DNAJC5: (potential, p 5.58e-4)
- AKAP10: (potential, p 1.29e-4)
- STON1: (validated, p 4.13e-10)
- CTNNA1: (potential, p 3.83e-8)
- ZNF691: (potential, p 1.83e-4)
- NLGN1: (potential, p 4.65e-5)
- DNAL1: (potential, p 1.58e-4)
- TRMT10A: (validated, p 1.24e-4)
- TENT5C: (potential, p 6.70e-6)
- ADSS2: (potential, p 6.04e-4)
- ZNF433: (validated, p 3.43e-4)
- ZNF329: (validated, p 9.26e-7)
- GALNT11 (polypeptide N-acetylgalactosaminyltransferase 11): (potential, p 8.00e-8)
- KDM5B: (potential, p 4.48e-4)
- PIN1 (peptidylprolyl cis/trans isomerase, NIMA-interacting 1): (potential, p 1.06e-5)
- ZNF799: (validated, p 4.74e-4)
- ZNF627: (potential, p 1.41e-8)
- ERBB2: (potential, p 1.76e-8)
- SDC2: (potential, p 1.36e-6)
- PLPBP (pyridoxal phosphate binding protein): (validated, p 1.69e-7)
- LPIN2: (potential, p 6.85e-5)
- EI24: (potential, p 6.80e-5)
- PRDM4: (potential, p 3.50e-5)
- CDK19: (validated, p 3.40e-7)
- HP1BP3: (potential, p 3.18e-5)
- SEMA3F: (potential, p 7.70e-7)
- ADAM17: (potential, p 2.98e-5)
- RPL26: (potential, p 1.87e-5)
- MRPS31: (potential, p 2.68e-9)
- CIAPIN1: (potential, p 2.31e-5)
- POMGNT2: (potential, p 1.93e-5)
- STX12: (potential, p 1.34e-8)
- CDC73: (potential, p 2.69e-6)
- TMEM50B: (potential, p 1.43e-8)
- RNPEP: (potential, p 2.26e-6)
- LACTB2: (potential, p 3.04e-6)
- ZNF671 (zinc finger protein 671): (validated, p 1.09e-5)
- FOLH1: (potential, p 3.69e-6)
- PAK1IP1: (potential, p 5.28e-4)
- RAP1B: (potential, p 2.15e-5)
- UBR2: (validated, p 5.01e-6)
- YIPF5: (potential, p 2.33e-9)
- RP2 (RP2 activator of ARL3 GTPase): (potential, p 1.87e-7)
- FGL2: (potential, p 2.00e-6)
- GNB2: (potential, p 1.72e-5)
- BCOR: (validated, p 5.25e-6)
- SP2: (potential, p 1.73e-5)
- TBC1D10B: (potential, p 3.02e-6)
- KCTD18: (potential, p 1.42e-7)
- HAAO (3-hydroxyanthranilate 3,4-dioxygenase): (potential, p 2.60e-9)
- UHMK1 (U2AF homology motif kinase 1): (potential, p 3.81e-5)
- CTDSP1: (validated, p 1.54e-6)
- JOSD1: (potential, p 4.05e-4)
- ZNF821 (zinc finger protein 821): (validated, p 9.17e-10)
- KLHDC2: (validated, p 9.20e-11)
- IFT46: (potential, p 1.20e-6)
- RBM39: (validated, p 8.24e-8)
- RSPO3: (potential, p 4.04e-4)
- RNF125 (ring finger protein 125): (potential, p 3.24e-4)
- BIRC6: (potential, p 1.98e-6)
- PIP4K2C: (potential, p 4.04e-4)
- DSP: (validated, p 3.33e-5)
- HIPK3: (validated, p 9.25e-7)
- DEPDC7: (potential, p 6.13e-6)
- DMTN: (potential, p 8.44e-8)
- SINHCAF: (potential, p 1.24e-4)
- BICC1: (potential, p 4.08e-5)
- PCDHGB5: (validated, p 2.38e-4)
- CRB3: (potential, p 3.33e-16)
- FTSJ1: (potential, p 1.38e-5)
- CATIP: (validated, p 3.97e-5)
- SMIM15: (potential, p 7.98e-7)
- MMADHC: (potential, p 3.62e-8)
- PPP2R1B: (potential, p 4.95e-7)
- PSMC1: (potential, p 7.62e-4)
- ALG10B: (potential, p 6.77e-4)
- CNST: (validated, p 4.21e-7)
- PABIR1: (validated, p 5.00e-8)
- EIF2B3: (potential, p 1.84e-7)
- PTPN23: (potential, p 9.75e-5)
- TMLHE: (potential, p 3.39e-7)
- TM6SF1: (potential, p 2.20e-4)
- IDI1: (potential, p 5.97e-7)
- CD93: (potential, p 3.00e-6)
- STAU2: (potential, p 8.62e-4)
- FAM167B: (potential, p 4.61e-4)
- SFPQ: (potential, p 7.49e-4)
- RNH1: (potential, p 3.16e-5)
- FUT6: (validated, p 3.62e-9)
- COQ4: (potential, p 2.15e-5)
- YAP1 (Yes1 associated transcriptional regulator): (potential, p 6.42e-5)
- FAH: (potential, p 4.07e-5)
- MARCHF6: (potential, p 3.09e-6)
- RXYLT1 (ribitol xylosyltransferase 1): (potential, p 4.67e-6)
- EIF4ENIF1: (validated, p 1.63e-4)
- TEX261: (potential, p 7.13e-5)
- RAB3GAP2: (potential, p 8.96e-6)
- EFL1: (potential, p 1.65e-7)
- IVD: (validated, p 4.85e-6)
- HMOX2: (potential, p 8.87e-7)
- TPSB2: (validated, p 6.48e-8)
- KIT: (validated, p 7.36e-5)
- SLC35F6: (potential, p 4.56e-4)
- ACMSD: (validated, p 1.35e-8)
- CCDC110: (potential, p 3.79e-7)
- HDX: (potential, p 1.74e-4)
- UTP4: (potential, p 9.98e-8)
- NMRK1: (potential, p 9.23e-8)
- SLC23A2: (potential, p 6.26e-4)
- DHX15: (validated, p 1.16e-8)
- HACD2: (potential, p 1.30e-5)
- RBM4: (validated, p 4.00e-6)
- CUTA: (potential, p 1.46e-4)
- TMEM150A: (potential, p 7.96e-4)
- NFU1: (potential, p 1.05e-10)
- FAM76B (family with sequence similarity 76 member B): (validated, p 7.68e-5)
- CLDN4: (validated, p 1.95e-9)
- TMEM62: (potential, p 1.61e-10)
- FOXO1 (forkhead box O1): (validated, p 3.19e-6)
- FGF1: (validated, p 2.26e-6)
- RXRA (retinoid X receptor alpha): (potential, p 3.29e-6)
- COMMD7: (potential, p 7.55e-5)
- HDHD2: (potential, p 2.28e-4)
- SLC23A3: (validated, p 3.57e-6)
- FAM76A: (potential, p 6.24e-5)
- COBLL1: (potential, p 3.43e-8)
- TMED6: (validated, p 8.72e-8)
- SMARCA1: (potential, p 5.16e-6)
- GLUD2: (potential, p 1.24e-7)
- RAB36: (potential, p 3.78e-4)
- TXLNG (taxilin gamma): (potential, p 2.87e-5)
- BLMH: (validated, p 4.44e-6)
- TPM3: (potential, p 1.08e-4)
- MYRF: (potential, p 1.48e-4)
- SH3BGRL2: (validated, p 9.13e-11)
- ARHGAP5 (Rho GTPase activating protein 5): (validated, p 5.73e-9)
- IL33: (potential, p 2.34e-5)
- HERC5: (potential, p 9.97e-5)
- ATP6V1A: (potential, p 3.52e-10)
- CLDN5: (potential, p 3.97e-4)
- KDSR: (validated, p 8.55e-9)
- MKLN1: (potential, p 3.05e-7)
- HLF: (potential, p 8.30e-10)
- VWA1: (validated, p 1.19e-8)
- PEX1: (potential, p 2.12e-7)
- DDX1 (DEAD-box helicase 1): (potential, p 1.88e-8)
- FYN: (validated, p 1.08e-5)
- SERINC1: (validated, p 5.59e-8)
- GPR34: (potential, p 7.07e-5)
- NCOA4: (potential, p 5.08e-13)
- MNAT1: (potential, p 3.72e-4)
- FAM120B: (potential, p 2.74e-4)
- THNSL2: (potential, p 7.89e-6)
- KCNN2 (potassium calcium-activated channel subfamily N member 2): (potential, p 1.11e-4)
- RIPK1: (validated, p 2.95e-9)
- ELOA: (potential, p 2.43e-5)
- LARS2: (potential, p 4.40e-6)
- KMT2A (lysine methyltransferase 2A): (validated, p 2.17e-5)
- USP2: (validated, p 1.68e-8)
- GYG1: (potential, p 7.82e-6)
- SMC4: (potential, p 5.54e-5)
- MANSC1: (potential, p 2.17e-8)
- COQ8A: (potential, p 2.60e-8)
- ZNF507: (validated, p 1.81e-4)
- CILK1: (validated, p 2.15e-5)
- DACH1: (validated, p 2.89e-4)
- APPBP2 (amyloid beta precursor protein binding protein 2): (potential, p 3.67e-5)
- UBE2QL1: (potential, p 1.98e-5)
- UNC5B: (potential, p 5.53e-4)
- MFSD6: (validated, p 2.40e-6)
- RIPOR3: (validated, p 1.37e-4)
- KIAA1958 (KIAA1958): (validated, p 1.47e-6)
- CSPP1: (potential, p 1.51e-6)
- BTD: (potential, p 9.91e-8)
- FERRY3: (potential, p 1.78e-4)
- RGS5: (validated, p 7.07e-6)
- EVC2: (potential, p 6.40e-6)
- OSGEP: (potential, p 9.78e-9)
- C17orf100: (potential, p 3.04e-5)
- SHANK2: (potential, p 1.10e-7)
- ODC1: (potential, p 9.59e-5)
- EZR: (potential, p 1.21e-10)
- NUDT3: (validated, p 1.64e-5)
- R3HCC1: (validated, p 3.74e-6)
- SURF1 (SURF1 cytochrome c oxidase assembly factor): (potential, p 2.12e-4)
- UBQLN1: (potential, p 4.63e-6)
- GNG12: (potential, p 4.75e-10)
- TINAGL1: (validated, p 9.33e-6)
- DAGLA: (potential, p 1.76e-4)
- CLIP1: (potential, p 6.56e-4)
- SPTLC3: (validated, p 3.51e-7)
- FAM124B: (potential, p 6.09e-7)
- AAMP: (potential, p 1.15e-7)
- SHOC2: (potential, p 5.21e-6)
- COL21A1 (collagen type XXI alpha 1 chain): (validated, p 3.32e-6)
- ABCB6: (potential, p 1.37e-7)
- ABCB10: (potential, p 1.75e-6)
- FAM13B: (validated, p 8.82e-8)
- KDM1B: (potential, p 3.25e-7)
- PPP4R2: (potential, p 2.53e-4)
- TEX9: (potential, p 1.05e-6)
- HPS4: (potential, p 5.35e-8)
- SUPT5H: (potential, p 1.64e-5)
- ATP5F1A (ATP synthase F1 subunit alpha): (potential, p 1.15e-9)
- CRYM: (potential, p 9.94e-6)
- CETP: (potential, p 1.15e-5)
- SIPA1L2: (potential, p 4.03e-5)
- MARCHF9: (potential, p 6.89e-5)
- EIF4E: (potential, p 3.34e-7)
- VTA1: (potential, p 1.86e-5)
- DCPH1: (potential, p 2.63e-7)
- ZNF292: (validated, p 5.89e-4)
- GAPVD1 (GTPase activating protein and VPS9 domains 1): (validated, p 5.72e-7)
- ARHGAP21: (potential, p 3.65e-7)
- MARVELD3: (potential, p 1.51e-5)
- ARHGEF11: (potential, p 3.67e-4)
- COQ9: (potential, p 1.61e-9)
- PDPR: (validated, p 8.02e-7)
- SLAIN2: (validated, p 1.63e-6)
- PARD3B: (validated, p 1.51e-9)
- CALD1: (potential, p 1.21e-6)
- COX16: (potential, p 7.24e-5)
- PICK1: (potential, p 1.13e-4)
- FBXO7: (validated, p 6.53e-8)
- CACNA1C: (validated, p 1.04e-4)
- CBX6: (potential, p 3.27e-4)
- RLIG1: (potential, p 2.24e-4)
- DHX9: (potential, p 2.14e-7)
- TSC1: (validated, p 4.30e-7)
- DGCR8: (potential, p 6.56e-5)
- ST6GALNAC3: (validated, p 5.82e-9)
- KAT5: (validated, p 4.81e-10)
- AASDHPPT: (potential, p 1.03e-5)
- HGD: (potential, p 5.41e-5)
- CFAP68: (validated, p 2.01e-7)
- DYNC2I2 (dynein 2 intermediate chain 2): (potential, p 8.09e-5)
- CWH43 (cell wall biogenesis 43 C-terminal homolog): (potential, p 1.27e-7)
- NR3C2: (validated, p 3.39e-10)
- SEPTIN11: (potential, p 1.24e-6)
- HEY2: (validated, p 1.04e-4)
- NRTN: (potential, p 1.00e-4)
- C19orf25: (potential, p 2.47e-6)
- RAB38: (potential, p 1.76e-5)
- NCOA6: (potential, p 2.08e-5)
- NES: (validated, p 1.50e-4)
- PCDH17: (validated, p 4.40e-7)
- LMBRD1: (potential, p 3.48e-9)
- WWOX: (potential, p 8.86e-6)
- TCP11L2: (validated, p 2.30e-7)
- OAT: (potential, p 3.63e-6)
- SHISA9: (validated, p 1.33e-6)
- FEM1B: (validated, p 8.73e-8)
- INTS11: (potential, p 8.58e-4)
- STAM: (potential, p 6.30e-7)
- AHCTF1: (potential, p 3.96e-4)
- PHB2: (potential, p 1.56e-4)
- TNKS2: (potential, p 3.25e-5)
- UCHL3: (potential, p 8.44e-5)
- MAP7D3: (potential, p 4.16e-4)
- MYO3A: (potential, p 1.73e-4)
- MAPKAPK3: (potential, p 7.71e-6)
- RAD23B (RAD23 nucleotide excision repair protein B): (potential, p 1.32e-6)
- HAPSTR1: (potential, p 2.98e-6)
- OSBPL11: (potential, p 7.09e-6)
- NMNAT1: (potential, p 3.85e-5)
- RPL41: (validated, p 5.05e-6)
- NMT2: (potential, p 1.12e-7)
- EHHADH: (potential, p 6.09e-10)
- AFTPH: (potential, p 1.08e-7)
- MED14: (potential, p 2.17e-4)
- PPP1R2: (potential, p 1.70e-7)
- MRPS7: (potential, p 6.89e-4)
- ZNF768: (potential, p 5.92e-4)
- GOLGA7 (golgin A7): (potential, p 1.42e-8)
- MACIR (macrophage immunometabolism regulator): (potential, p 5.26e-4)
- UVRAG: (potential, p 7.49e-6)
- ACADS: (potential, p 5.62e-5)
- AIMP1: (validated, p 3.08e-4)
- LTAP1: (potential, p 2.93e-7)
- ATP5MF-PTCD1 (ATP5MF-PTCD1 readthrough): (potential, p 7.10e-5)
- PICALM (phosphatidylinositol binding clathrin assembly protein): (potential, p 2.40e-9)
- DDX31: (potential, p 1.86e-4)
- KCMF1: (potential, p 1.88e-5)
- TMEM64: (potential, p 5.73e-5)
- NAALADL2: (potential, p 8.88e-8)
- ADM2: (potential, p 3.42e-4)
- LAMTOR5: (validated, p 1.19e-5)
- PTPRM: (validated, p 1.92e-9)
- RNF186: (potential, p 1.45e-6)
- NDUFB8: (potential, p 1.49e-6)
- ZNF16 (zinc finger protein 16): (potential, p 1.44e-4)
- SLC46A1: (potential, p 4.83e-6)
- COX20: (potential, p 6.85e-5)
- TMEM125: (validated, p 5.72e-11)
- MPP1: (potential, p 1.82e-9)
- AJUBA: (potential, p 6.32e-5)
- ARMCX4: (validated, p 6.36e-4)
- MYL3: (validated, p 2.71e-9)
- PUM2: (potential, p 1.53e-5)
- AFF1: (validated, p 4.81e-6)
- SLC18A2: (potential, p 8.93e-7)
- TMEM129 (transmembrane protein 129, E3 ubiquitin ligase): (potential, p 1.65e-4)
- KDR: (validated, p 5.31e-10)
- COL25A1: (validated, p 3.33e-6)
- ZKSCAN4: (potential, p 6.35e-4)
- GPATCH8: (potential, p 8.50e-4)
- AAGAB: (potential, p 2.05e-6)
- ALDH1B1: (potential, p 4.96e-5)
- CLPP: (potential, p 6.03e-5)
- PRMT6: (potential, p 1.06e-4)
- TMEM14A: (potential, p 1.10e-6)
- TFCP2: (potential, p 4.09e-5)
- CHCHD10: (potential, p 9.80e-5)
- ACOT13: (potential, p 2.05e-7)
- EAF1: (potential, p 3.85e-4)
- PSMG2: (potential, p 3.84e-4)
- MAPDA (N6-Methyl-AMP deaminase): (potential, p 1.22e-5)
- CLCN3: (potential, p 2.07e-7)
- VPS11: (validated, p 9.77e-9)
- NDUFC2: (potential, p 9.52e-4)
- A2M: (validated, p 2.84e-7)
- NOP14: (validated, p 3.61e-5)
- KCTD11: (potential, p 7.63e-4)
- VIRMA: (potential, p 1.91e-5)
- SCCPDH: (potential, p 8.82e-4)
- C9orf78: (validated, p 2.56e-4)
- RMND5B: (potential, p 2.79e-9)
- FCMR: (potential, p 7.92e-4)
- GUCY1A1 (guanylate cyclase 1 soluble subunit alpha 1): (validated, p 1.33e-6)
- FXYD2 (FXYD domain containing ion transport regulator 2): (potential, p 1.05e-6)
- MTERF4: (validated, p 8.61e-7)
- ZNF677: (validated, p 1.16e-5)
- PLCB1: (validated, p 1.42e-5)
- CLINT1: (potential, p 3.76e-9)
- GLUD1 (glutamate dehydrogenase 1): (potential, p 1.27e-9)
- ZNF223: (potential, p 1.90e-4)
- CCT6A: (potential, p 1.52e-6)
- ZNF829: (validated, p 6.80e-6)
- COPB1: (potential, p 5.26e-8)
- KIFBP: (potential, p 3.25e-9)
- NIPSNAP1: (potential, p 2.02e-5)
- ABL1: (potential, p 2.76e-4)
- UQCRC2: (potential, p 3.51e-7)
- GLG1: (potential, p 8.34e-7)
- ENSG00000285330: (potential, p 4.06e-7)
- MINPP1: (potential, p 7.17e-5)
- BPHL: (validated, p 5.10e-9)
- KLHDC3: (potential, p 8.20e-4)
- PPCDC: (validated, p 4.02e-5)
- NUCB1: (potential, p 8.44e-6)
- BSG: (potential, p 6.16e-4)
- HNRNPU: (potential, p 3.04e-6)
- PLLP: (validated, p 5.37e-8)
- FAM110D: (validated, p 2.96e-5)
- DHDH: (potential, p 4.21e-10)
- FAM234B: (potential, p 2.30e-4)
- C1orf50: (validated, p 1.59e-6)
- IFNGR1: (potential, p 4.69e-4)
- LYG1: (potential, p 2.03e-5)
- MTMR10: (validated, p 7.49e-8)
- C4orf46: (potential, p 3.18e-4)
- SGPP1: (potential, p 6.33e-6)
- TMEM167A: (potential, p 5.21e-4)
- SPATA24: (potential, p 4.81e-5)
- TSTD2 (thiosulfate sulfurtransferase like domain containing 2): (potential, p 4.70e-6)
- SUFU: (potential, p 2.78e-5)
- TMOD3: (validated, p 1.02e-6)
- SLU7: (potential, p 3.18e-9)
- RBM24: (potential, p 9.93e-4)
- CISD2: (potential, p 8.00e-7)
- IGHV4-34 (immunoglobulin heavy variable 4-34): (potential, p 1.85e-5)
- YLPM1: (potential, p 2.01e-5)
- MRRF: (potential, p 7.47e-9)
- HOXD1: (validated, p 3.42e-5)
- PTBP1: (validated, p 6.27e-4)
- FBXL22 (F-box and leucine rich repeat protein 22): (potential, p 5.78e-4)
- USP7: (potential, p 8.25e-5)
- ZCCHC3 (zinc finger CCHC-type containing 3): (potential, p 1.32e-4)
- RPS6KA3 (ribosomal protein S6 kinase A3): (potential, p 5.86e-6)
- RHOT1: (potential, p 1.76e-4)
- MACF1: (potential, p 1.67e-5)
- GNPAT: (potential, p 5.37e-4)
- MIEF2: (potential, p 3.55e-7)
- ENPP7: (potential, p 1.09e-5)
- SPINT2: (potential, p 3.27e-4)
- TMEM135: (potential, p 1.31e-9)
- ABCA5 (ATP binding cassette subfamily A member 5): (potential, p 1.79e-6)
- ASPRV1: (potential, p 2.31e-4)
- ANAPC5: (potential, p 2.00e-4)
- ARMCX3: (potential, p 1.82e-7)
- PSMB7 (proteasome 20S subunit beta 7): (potential, p 1.62e-6)
- BZW1: (potential, p 1.90e-6)
- ARHGAP26: (validated, p 4.39e-5)
- LACC1: (potential, p 5.12e-7)
- ARHGAP18: (potential, p 1.38e-7)
- ZUP1: (potential, p 2.66e-5)
- ERGIC1: (potential, p 1.87e-4)
- CYP4A11: (validated, p 7.86e-8)
- RNF103 (ring finger protein 103): (potential, p 9.85e-6)
- SLC2A5: (potential, p 5.25e-4)
- MCAT: (potential, p 5.93e-4)
- APOL3: (potential, p 4.00e-4)
- POLR3B: (potential, p 5.09e-4)
- UBE4B: (potential, p 6.42e-7)
- CCDC32: (validated, p 3.26e-4)
- RNLS (renalase, FAD dependent amine oxidase): (potential, p 1.54e-10)
- PNRC1: (validated, p 1.07e-4)
- QNG1 (Q-nucleotide N-glycosylase 1): (validated, p 4.03e-7)
- CALCOCO2: (potential, p 1.23e-7)
- JMJD7: (potential, p 8.45e-4)
- UNC50: (potential, p 4.76e-4)
- ALG8: (potential, p 6.46e-4)
- CAT: (potential, p 9.28e-10)
- SMPD4: (potential, p 4.28e-5)
- EFCAB7 (EF-hand calcium binding domain 7): (potential, p 5.32e-6)
- TNS1: (validated, p 1.14e-9)
- SEMA3D: (potential, p 9.04e-8)
- OXA1L: (potential, p 3.03e-9)
- SLCO2B1 (solute carrier organic anion transporter family member 2B1): (potential, p 8.52e-5)
- PLEKHA7: (validated, p 6.02e-9)
- FER: (potential, p 5.39e-5)
- ZNF624: (potential, p 2.36e-5)
- MBNL1: (potential, p 3.62e-5)
- CABLES1: (validated, p 6.02e-11)
- IK: (validated, p 6.45e-4)
- ATOSA: (potential, p 1.66e-6)
- ABCA8: (potential, p 5.80e-5)
- SDF2: (potential, p 1.91e-4)
- COPS4: (validated, p 3.01e-9)
- ARHGEF7: (potential, p 2.71e-4)
- ZBTB34: (potential, p 2.34e-5)
- MAML3: (validated, p 3.90e-8)
- DHX40: (potential, p 1.69e-8)
- CLSTN1: (potential, p 3.72e-7)
- IQGAP1: (potential, p 3.08e-7)
- DNASE1L3: (validated, p 3.77e-10)
- RPA2: (validated, p 1.17e-5)
- CDH2: (potential, p 7.16e-5)
- DDB2: (validated, p 2.50e-10)
- TMEM242: (potential, p 1.79e-5)
- SSBP3: (potential, p 5.90e-4)
- SH2D3C: (potential, p 4.98e-4)
- RNF185: (potential, p 9.25e-11)
- GPD2: (potential, p 3.02e-6)
- CYP51A1: (potential, p 5.89e-9)
- FRA10AC1: (potential, p 8.92e-5)
- EEF1AKMT1: (potential, p 2.17e-4)
- LDHA: (potential, p 1.22e-6)
- CAPRIN1: (potential, p 1.20e-7)
- TSPYL4: (potential, p 8.00e-8)
- TNIK: (potential, p 4.80e-4)
- THSD7A: (validated, p 9.03e-6)
- PLCG2: (potential, p 9.03e-9)
- ATXN7L1: (validated, p 1.05e-4)
- TGFA: (validated, p 5.79e-10)
- WSB2: (potential, p 1.27e-4)
- DCAF11: (potential, p 3.08e-4)
- P4HA2: (potential, p 4.56e-4)
- SKIC3: (potential, p 1.23e-6)
- XIAP: (potential, p 3.93e-5)
- TSC22D1: (validated, p 1.66e-10)
- ZNF496: (potential, p 6.41e-6)
- PITPNA: (potential, p 9.24e-5)
- FAM3C: (potential, p 2.06e-5)
- ARF6: (potential, p 7.64e-5)
- PHF1: (potential, p 4.63e-4)
- PRXL2B: (potential, p 7.06e-8)
- CIBAR1: (potential, p 5.21e-5)
- TES (testin LIM domain protein): (potential, p 3.26e-5)
- ZNF304: (potential, p 2.20e-9)
- ZNF253: (potential, p 9.52e-6)
- POFUT4: (potential, p 9.09e-8)
- TNRC6C: (validated, p 4.05e-6)
- IMMP2L: (potential, p 3.01e-8)
- PTPRG: (validated, p 1.48e-10)
- GCA: (potential, p 2.51e-5)
- NUP98: (potential, p 1.27e-5)
- PPP1R15B: (potential, p 3.03e-6)
- SHROOM2: (potential, p 4.71e-7)
- TAPBPL: (potential, p 3.23e-6)
- CLTA: (potential, p 1.60e-6)
- PLSCR3: (potential, p 6.95e-4)
- DGKI: (potential, p 2.14e-9)
- NIPA1: (potential, p 5.51e-4)
- WDR45B: (potential, p 1.31e-6)
- SAP30L: (validated, p 4.03e-9)
- SLC2A8: (potential, p 1.50e-5)
- TCEAL4: (potential, p 2.44e-5)
- KLF9 (KLF transcription factor 9): (validated, p 1.34e-9)
- MYO18A (myosin XVIIIA): (validated, p 5.71e-7)
- ERF: (potential, p 3.29e-4)
- BICRAL: (validated, p 1.10e-6)
- FCHO2: (potential, p 3.25e-9)
- CLP1: (potential, p 4.52e-6)
- DDX54: (potential, p 5.60e-4)
- PSIP1: (potential, p 1.42e-4)
- SYPL1: (potential, p 3.10e-9)
- ZBTB5: (validated, p 1.40e-6)
- TRIL: (validated, p 3.28e-6)
- SPIN4: (potential, p 7.31e-4)
- MIMS2: (potential, p 7.61e-6)
- EXTL2: (potential, p 2.62e-8)
- TECPR2: (potential, p 1.35e-6)
- NDUFC1: (potential, p 3.17e-4)
- SUSD2 (sushi domain containing 2): (potential, p 3.57e-5)
- RTN4: (potential, p 1.22e-5)
- PODXL: (validated, p 2.81e-13)
- CYP4X1: (validated, p 5.63e-6)
- EDA: (validated, p 2.26e-7)
- SNRNP200: (validated, p 2.19e-7)
- ICAM2 (intercellular adhesion molecule 2): (validated, p 2.90e-4)
- DNALI1: (validated, p 4.56e-6)
- MED20: (potential, p 7.16e-6)
- SMAD9: (potential, p 7.48e-4)
- HMGCS1: (potential, p 1.29e-6)
- ZFP36L2: (potential, p 1.76e-5)
- GET1-SH3BGR: (potential, p 2.96e-4)
- TNRC6B: (validated, p 5.20e-4)
- DDX41: (potential, p 4.89e-6)
- SLC39A7: (potential, p 3.46e-6)
- EPB41L5: (potential, p 1.82e-10)
- PAGR1: (potential, p 5.08e-5)
- ZNF256: (validated, p 5.24e-4)
- SGF29: (potential, p 2.45e-4)
- NPR3: (validated, p 3.12e-11)
- TRMT10C: (potential, p 5.14e-5)
- TIE1 (tyrosine kinase with immunoglobulin like and EGF like domains 1): (validated, p 2.32e-5)
- PPARG: (validated, p 7.99e-8)
- DCTN6 (dynactin subunit 6): (validated, p 4.27e-9)
- DUSP16: (potential, p 1.21e-6)
- ZNF35: (potential, p 3.98e-4)
- PEX3: (potential, p 1.67e-8)
- SLC4A4: (validated, p 1.95e-8)
- POLR1D: (potential, p 9.33e-8)
- KDM4C: (validated, p 3.50e-6)
- ZNF610: (validated, p 4.32e-5)
- TMEM88: (validated, p 1.26e-7)
- SLC25A17: (potential, p 2.40e-4)
- SAP18: (potential, p 9.17e-6)
- PCDHB4 (protocadherin beta 4): (potential, p 1.26e-4)
- PALMD: (potential, p 2.25e-7)
- ZFYVE19: (validated, p 1.03e-6)
- GABRD: (validated, p 1.20e-4)
- TRIM32: (potential, p 1.30e-5)
- ZBTB48: (potential, p 2.24e-5)
- STAT5B: (validated, p 1.27e-8)
- TRBJ2-2P: (potential, p 9.17e-4)
- DMAC1: (validated, p 5.84e-7)
- ANAPC7: (potential, p 6.27e-4)
- HARS2 (histidyl-tRNA synthetase 2, mitochondrial): (potential, p 1.38e-5)
- ARHGAP29 (Rho GTPase activating protein 29): (potential, p 7.80e-5)
- UBE2G1: (potential, p 3.45e-5)
- SESTD1: (potential, p 2.40e-8)
- SGMS2: (potential, p 3.30e-9)
- ACAA1: (potential, p 7.10e-11)
- PGAM1: (potential, p 6.31e-5)
- ABCD4: (potential, p 7.45e-5)
- NBPF14: (validated, p 3.68e-4)
- GUF1: (potential, p 9.72e-6)
- RCAN1: (potential, p 5.64e-5)
- SHQ1: (potential, p 7.20e-5)
- NAA15: (potential, p 1.09e-4)
- MOB2 (MOB kinase activator 2): (validated, p 1.61e-7)
- DTWD1 (DTW motif tRNA-uridine aminocarboxypropyltransferase 1): (potential, p 1.96e-5)
- SAMTOR: (potential, p 2.47e-6)
- SETX: (potential, p 5.60e-6)
- GALNT12 (polypeptide N-acetylgalactosaminyltransferase 12): (potential, p 4.08e-7)
- ARSD: (potential, p 4.21e-6)
- PELO: (potential, p 6.63e-5)
- SLC39A10: (potential, p 2.71e-5)
- PUM1: (validated, p 1.07e-7)
- VPS18: (potential, p 2.20e-4)
- NUDT16: (potential, p 1.72e-4)
- PGRMC1: (potential, p 8.25e-6)
- CCM2L: (potential, p 2.13e-7)
- CCDC146: (potential, p 9.54e-4)
- UBE3C: (potential, p 1.10e-5)
- FCSK: (potential, p 1.60e-6)
- MAPT: (potential, p 6.36e-9)
- EXD2: (potential, p 2.43e-7)
- ZNF512: (potential, p 5.94e-5)
- NUDT7: (potential, p 2.75e-10)
- HSD17B4 (hydroxysteroid 17-beta dehydrogenase 4): (potential, p 1.66e-7)
- TBC1D22B: (validated, p 2.10e-6)
- DNAJC16: (validated, p 3.31e-7)
- BAIAP2L2: (validated, p 3.78e-4)
- HSPE1-MOB4: (potential, p 6.32e-5)
- FMR1: (potential, p 1.09e-5)
- CHMP6: (validated, p 5.97e-5)
- ZNF823 (zinc finger protein 823): (potential, p 2.79e-5)
- CSE1L: (potential, p 4.41e-5)
- PTPRA: (potential, p 1.23e-5)
- PHF6: (potential, p 6.77e-4)
- PSMC6: (potential, p 4.04e-7)
- MRPL57: (potential, p 9.17e-4)
- KDM6B: (potential, p 5.02e-5)
- CCNK: (potential, p 4.98e-5)
- CCS: (potential, p 3.24e-5)
- IRF6: (validated, p 5.53e-10)
- NRXN2: (potential, p 5.08e-6)
- ZNG1B (Zn regulated GTPase metalloprotein activator 1B): (potential, p 1.11e-6)
- EIF3D: (validated, p 3.96e-7)
- IFFO2: (potential, p 3.95e-6)
- RNFT1: (potential, p 2.14e-5)
- ASXL2: (validated, p 1.25e-6)
- WDR44 (WD repeat domain 44): (potential, p 8.10e-6)
- DNAAF9: (potential, p 4.35e-5)
- PHLPP1: (potential, p 2.42e-5)
- SLC2A11 (solute carrier family 2 member 11): (potential, p 3.20e-4)
- ARHGAP42: (potential, p 2.70e-5)
- NDUFS1: (potential, p 2.12e-9)
- GLIS2: (potential, p 5.58e-4)
- TBL3: (potential, p 4.41e-6)
- SMAD6: (validated, p 4.14e-8)
- CCDC92: (potential, p 1.84e-4)
- SAFB2: (validated, p 9.48e-5)
- PLEKHF2: (validated, p 1.18e-10)
- DNMT1: (potential, p 9.36e-4)
- ANKRD33B: (potential, p 3.65e-9)
- TBX3: (validated, p 6.25e-4)
- MIMS1: (validated, p 6.47e-7)
- SPTBN1: (validated, p 7.27e-10)
- SYNE3: (potential, p 2.91e-4)
- RPS23: (potential, p 2.94e-5)
- INSR: (validated, p 5.63e-8)
- MYD88: (potential, p 9.27e-4)
- ACBD4: (potential, p 2.59e-6)
- ACAA2 (acetyl-CoA acyltransferase 2): (validated, p 7.17e-11)
- DSEL: (potential, p 1.28e-6)
- SERP1: (potential, p 7.01e-4)
- TMEM38A: (validated, p 1.51e-7)
- RAPH1: (validated, p 1.59e-4)
- EYA3: (potential, p 4.23e-6)
- SUGCT: (validated, p 5.65e-13)
- AP3B1: (potential, p 2.35e-4)
- SMIM24: (validated, p 3.19e-10)
- SLC25A20: (potential, p 6.12e-5)
- DPP4: (validated, p 2.36e-9)
- TRIM14: (potential, p 1.88e-4)
- HECTD3: (potential, p 4.79e-5)
- TOLLIP: (potential, p 9.35e-14)
- TAB3: (potential, p 2.33e-4)
- GALM: (potential, p 1.19e-7)

Gene class: Favorable prognostic genes in Kidney Renal Clear Cell Carcinoma (TCGA)
